GO term: telomeric D-loop binding
Species: Gallus gallus
Database: Gene Ontology annotations
Description: Binding to a telomeric D-loop. A telomeric D-loop is a three-stranded DNA displacement loop that forms at the site where the telomeric 3' single-stranded DNA overhang (formed of the repeat sequence TTAGGG in mammals) is tucked back inside the double-stranded component of telomeric DNA molecule, thus forming a t-loop or telomeric-loop and protecting the chromosome terminus.
Identifier: GO:0061821
Synonyms: telomeric Displacement-loop binding
Parent terms: is a D-loop DNA binding
Aspect: molecular function
Evidence codes: IEA electronic annotation

Genes annotated directly: enables, IEA (4):
WRN, LOC101748706, POT1, BLM
